Organism: Homo sapiens
Source: Harmonizome dataset GeneSigDB Published Gene Signatures
Set type: PubMedID
Association: gene-PubMedID associations by PubMedID of publication reporting gene signature
Measurement: association by data aggregation

Genes (278):
ABCC6, ABLIM1, ABT1, ACACB, ACYP1, ADCY7, AGR2, AKAP9, ALDH1A1, ALDH3A2, ALDH3B1, ALMS1, ALOX15, AMY2B, ANG, APOD, APOL1, ARFGEF3, ARL4D, ASL, ASRGL1, ASS1, ATIC, ATP10B, ATPAF2,
AXIN2, BCL3, BCL6, BMP1, BRAP, BRD8, BSCL2, C3, C4A, C5AR1, CACNB3, CACNG3, CAP2, CAPN3, CASP10, CAST, CCN2, CCNA1, CCNB1, CCND2, CCNI, CD180, CD83, CDC16, CDK10,
CDS1, CEACAM6, CENPF, CEP126, CEP170B, CES1, CES2, CETN2, CFB, CFTR, CHEK1, CIB1, CLDN1, CLDN10, CLDN7, CLMN, CLU, CNN1, COL8A1, CP, CPD, CRIP2, CTBP2, CYP24A1, CYP2J2,
CYP4F12, DDO, DEFB1, DGAT2, DHCR24, DLGAP5, DNAH9, DNAL4, DNALI1, DPYD, DPYSL3, DRC4, DSTN, DYRK3, E2F3, EBNA1BP2, EFEMP2, ELF3, EMD, EML1, ENPP3, ENTPD1, EPHA2, EPS8, ERBB3,
ERO1B, EXO1, EXT1, EZH1, F3, FAM219B, FKBP1B, FMO2, FMOD, FOXJ1, FZD7, GALC, GALE, GALNS, GALNT4, GBE1, GBP1, GSTA3, GTF3C4, H2AZ1, HDC, HPS3, HSD17B2, IDS, IK,
IL1R1, ILF2, INHBB, INPP4B, INSR, ITGA7, ITGB4, KCNS3, KIF13B, KIF14, KLF4, KLK10, KLK2, KLKB1, KRT7, LILRB5, LMO2, LMO7, LRRC23, LTF, M6PR, MAD2L1, MAGED2, MAOA, MAPKAPK5-AS1,
MBTPS1, MCC, MCM3AP, MDM2, MEIS1, MEIS3, MGLL, MID1, MITF, MMP10, MMP11, MPDZ, MS4A6A, MTM1, MUC1, MUC5B, MYD88, MYO1D, NALF2, NDN, NEBL, NEIL1, NEIL2, NME5, NOXA1,
NPHP4, NR1D1, NUCB2, NUMB, OSBPL5, OSBPL6, OXTR, PAFAH2, PAICS, PAX2, PDE8B, PER2, PER3, PEX10, PFDN4, PFN2, PGM2L1, PHYH, PIGR, PMAIP1, PNMA1, POP1, POR, PRKCZ, PROS1,
PSCA, PTPRU, PTPRZ1, PZP, RAB21, RAB4B, RALA, RALB, RAMP2, RARRES1, RBPMS, RDH10, RFX2, RFX3, RHOBTB1, RNASE4, ROM1, RPGR, RRAD, S100P, SAA2, SCNN1A, SDC2, SELENBP1, SELENOP,
SERPINB3, SERPINB6, SERPINF2, SH3BP1, SLC13A2, SLC22A4, SLC26A4, SLC27A2, SLC6A4, SLPI, SMARCD3, SPAG6, SPAG8, SPIB, SSBP4, STAR, STMN1, STX6, SYTL2, TACSTD2, TCN1, TF, TFF3, TGFBR3, TLE2,
TMPO, TMPRSS2, TNFRSF9, TNNT2, TOM1, TOP2A, TP53BP1, TPM4, TRIM16, TRIM2, TSPAN1, TSPOAP1, TUBB, UAP1, UBXN10, UGT1A1, VILL, VNN1, VWA5A, WDFY2, XPNPEP1, ZBTB14, ZFP91, ZNF135, ZNF204P,
ZNF230, ZNF281, ZNF76

Gene set: 15297395-SuppTable2
Study: PMID:15297395
Link: http://genesigdb.org/genesigdb/signaturedetail.jsp?signatureId=15297395-SuppTable2
